Transcription factor: ZNF143 (zinc finger protein 143) (part 4 of 5)
Species: Homo sapiens
Database: UniBind robust binding sites
Method: ChIP-seq peaks with a well-placed motif match, within 1000 bases of a transcription start site; from most of the collection's experiments

Genes with a site, most supported first, continued:
TMEM18-DT, SNTG2, SNTG2-AS1, AC144450.1, PXDN, EIPR1, RPS7, LOC124907726, COLEC11, ENSG00000289136, RSAD2, CMPK2, ID2, ID2-AS1, KIDINS220, MBOAT2, ENSG00000290023, ENSG00000242136, AC093904.1, ASAP2, ITGB1BP1, CPSF3, YWHAQ, LOC105373418, RNU4-73P,
ENSG00000243491, AC104794.4, KLF11, RRM2, LOC124906144, HPCAL1, LOC101929691, NOL10, RN7SL832P, PDIA6, FLJ33534, CIMIP5, SLC66A3, AC099344.2, E2F6, GREB1, MIR4429, LPIN1, AC106875.2, DDX1, MYCN, MYCNOS, RAD51AP2, KCNS3, TTC32,
ENSG00000271991, WDR35, WDR35-DT, AC098828.2, SDC1, LDAH, LINC01822, KLHL29, UBXN2A, WDCP, SF3B6, FAM228B, TP53I3, NCOA1, EFR3B, ENSG00000289567, DTNB, RAB10, HADHA, HADHB, CIMIP2C, SLC35F6, MAPRE3, AGBL5-AS1, AGBL5,
KHK, ABHD1, SLC5A6, ATRAID, GTF3C2-AS1, IFT172, ZNF512, ENSG00000259080, CCDC121, GPN1, MRPL33, FOSL2, LOC100505774, PPP1CB, SNORD53, SNORD53B, YPEL5, LCLAT1, ENSG00000230118, GALNT14, XDH, MEMO1, BIRC6, AL133243.3, LOC100271832,
LTBP1, RASGRP3, FEZ2, HEATR5B, GPATCH11, EIF2AK2, ARL14EPP1, SULT6B1, CEBPZOS, RMDN2, CYP1B1, CYP1B1-AS1, RNU6-951P, ATL2, HNRNPLL, ARHGEF33, LOC375196, MAP4K3, MAP4K3-DT, SLC8A1, ENSG00000288992, PKDCC, EML4, EML4-AS1, MTA3,
KCNG3, ENSG00000232202, ZFP36L2, LINC01126, PLEKHH2, C1GALT1C1L, ABCG5, ABCG8, PPM1B, ENSG00000273106, ENSG00000285542, PREPL, CAMKMT, LINC01833, ENSG00000274547, ENSG00000276670, SIX2, PRKCE, ENSG00000228481, EPAS1, RHOQ, ATP6V1E2, SOCS5, ENSG00000222005, TTC7A,
MCFD2, CALM2, ENSG00000273269, EPCAM, KCNK12, FBXO11, FOXN2, LOC105374593, PPP1R21, ENSG00000272663, STON1-GTF2A1L, STON1, NRXN1, ACYP2, ENSG00000289065, CIMIP6, RTN4, ENSG00000227799, MTIF2, CCDC88A, CFAP36, PNPT1, ENSG00000228590, AC010733.2, PUS10,
PEX13, AHSA2P, USP34, USP34-DT, RNU6-1145P, LOC107985767, ENSG00000289855, FAM161A, ENSG00000289247, CCT4, B3GNT2, UGP2, ENSG00000289943, VPS54, AC012368.1, ENSG00000288932, LGALSL, ENSG00000223935, LINC02579, ENSG00000288986, SLC1A4, LINC02576, CEP68, LINC02245, ACTR2,
ENSG00000273763, AC012370.1, SPRED2, LOC105369167, LINC03050, ENSG00000226819, MEIS1, ETAA1, LINC01829, PNO1, DNAAF10, PPP3R1, AC017083.1, PPP3R1-AS1, CNRIP1, APLF, FBXO48, PROKR1, LINC01890, ANTXR1, GFPT1, NFU1, ANXA4, GMCL1, SNRNP27,
MXD1, PCBP1-AS1, PCBP1, LINC01816, TIMCC, AC022201.2, ENSG00000235035, FIGLA, LINC01143, ATP6V1B1-AS1, TEX261, LOC105374796, NAGK, AC007881.3, PAIP2B, ZNF638, DYSF, EXOC6B, SPR, EMX1, RAB11FIP5, AC010913.1, SMYD5, STAMBP, TET3,
AC073046.1, BOLA3, BOLA3-DT, MTHFD2, AC073263.2, DCTN1, ENSG00000234521, RTKN, WBP1, MOGS, AC005041.5, TTC31, CCDC142, LBX2, LBX2-AS1, PCGF1, DOK1, HK2, LINC01291, AC104135.1, POLE4, TACR1, EVA1A-AS, EVA1A, MRPL19,
GCFC2, AC005034.6, CTNNA2, ENSG00000229385, AC106874.1, AC022210.2, KCMF1, ENSG00000290085, LINC01964, ENSG00000246575, CAPG, VAMP8, VAMP5, RNF181, ENSG00000288858, TMEM150A, ATOH8, MIR6071, ENSG00000229498, ST3GAL5, ENSG00000232504, MRPL35, REEP1, KDM3A, CHMP3,
RNF103, RMND5A, RNF103-CHMP3, CD8A, KRCC1, THNSL2, ENSG00000232508, EIF2AK3-DT, AC103563.2, ENSG00000287362, PROM2, KCNIP3, ADRA2B, AC012307.1, STARD7, ENSG00000204685, AC021188.1, NEURL3, CNNM4, SEMA4C, FAM178B, COX5B, ACTR1B, LOC124900516, UNC50,
COA5, MGAT4A, TSGA10, LIPT1, ENSG00000273155, MITD1, MRPL30, AFF3, AC092667.1, LONRF2, ENSG00000270699, CHST10, NPAS2, ENSG00000289077, TBC1D8, TBC1D8-AS1, CNOT11, RFX8, MAP4K4, ENSG00000281162, ENSG00000289167, IL1R1, IL18R1, SLC9A2, SLC67A2,
TMEM182, AC108051.1, ENSG00000231626, LOC105373525, LOC124900520, ENSG00000234177, MRPS9, MRPS9-AS2, MRPS9-AS1, TGFBRAP1, FHL2, NCK2, ENSG00000290119, UXS1, LIMS1, GCC2-AS1, SEPTIN10, SOWAHC, MALL, NPHP1, BUB1, LOC105373554, BCL2L11, AC017002.6, MERTK,
TMEM87B, AC093675.1, ZC3H8, ZC3H6, ENSG00000236555, RGPD8, TTL, CHCHD5, AC012442.2, AC012442.1, SLC20A1, ENSG00000237753, CKAP2L, IL37, IL36G, PAX8-AS1, SLC35F5, ACTR3, ACTR3-AS1, AC110769.2, DDX18, ENSG00000236255, CCDC93, ENSG00000279227, ENSG00000226856,
CFAP221, TMEM177, TMEM185B, TFCP2L1, CLASP1, NIFK-AS1, NIFK, AC012508.1, AC012508.2, LOC105373604, BIN1, AC068282.2, MIR4783, MYO7B, ENSG00000272789, LIMS2, GPR17, SFT2D3, POLR2D, SAP130, UGGT1, ENSG00000289982, LINC01856, ENSG00000291116, SMPD4,
MZT2B, NOC2LP1, VMA22, IMP4, PTPN18, AMER3, LOC124907890, ARHGEF4, ARHGEF4-AS1, PLEKHB2, RAB6D, AC073869.5, ENSG00000214077, SMPD4BP, MZT2A, LINC03124, AC097532.2, AC097532.3, ENSG00000230992, GPR39, YBX1P7, LYPD1, NCKAP5-AS2, MGAT5, CCNT2,
ENSG00000224043, MCM6, DARS1, DARS1-AS1, CXCR4, THSD7B, HNMT, SPOPL, ENSG00000228043, NXPH2, LRP1B, QTMAN-AS1, QTMAN, ENSG00000232606, TEX41, KIF5C, ENSG00000224337, LYPD6, LINC01818, RND3, RBM43, NMI, RIF1, CACNB4, AC079790.1,
ARL6IP6, RPRM, KCNJ3, AC061961.1, NR4A2, GPD2, AC096589.1, GALNT5, ACVR1C, UPP2, ACVR1, PKP4, CCDC148, PKP4-AS1, TANC1, MIR6888, WDSUB1, MARCHF7, AC009961.1, CD302, AC009961.4, PLA2R1, RBMS1, MIR4785, PSMD14,
PSMD14-DT, DPP4, ENSG00000230918, AC008063.2, EIF3EP3, GRB14, COBLL1, AC019197.1, SCN3A, CSRNP3, GALNT3, AC009495.3, TTC21B, SCN9A, ENSG00000254552, STK39, PHOSPHO2, CFAP210, ENSG00000213160, ENSG00000231550, ENSG00000214369, SSB, UBR3, SP5, LINC01124,
ENSG00000234350, ERICH2, GAD1, AC007405.2, GORASP2, DCAF17, METTL8, CYBRD1, DLX1, ENSG00000288958, DLX2, DLX2-DT, ENSG00000232555, ITGA6, AC078883.2, RAPGEF4, RAPGEF4-AS1, MAP3K20, SP3, OLA1, CIRSR, SCRN3, WIPF1, CHN1, ATF2,
MIR933, AC096649.1, HOXD11, HOXD8, ENSG00000226363, MTX2, AC074286.1, HNRNPA3, AC079305.3, MIR4444-1, AC079305.1, PDE11A, RBM45, OSBPL6, CHROMR, FKBP7, PLEKHA3, ENSG00000237298, SESTD1, CERKL, ITPRID2, ENSG00000260742, NCKAP1, DUSP19, ZNF804A,
LOC105373780, FSIP2, ENSG00000226747, ITGAV, FAM171B, ZSWIM2, GULP1, WDR75, ENSG00000288866, ASNSD1, ASDURF, ENSG00000286165, ANKAR, OSGEPL1, OSGEPL1-AS1, PMS1, ORMDL1, INPP1, MFSD6, NEMP2, NEMP2-DT, NAB1, AC006460.2, AC006460.1, GLS,
AC005540.1, STAT1, MYO1B, MYO1B-AS1, NABP1, ENSG00000288900, PCGEM1, SLC39A10, DNAH7, STK17B, HECW2, GTF3C3, PGAP1, ANKRD44, COQ10B, HSPE1, HSPD1, HSPE1-MOB4, MOB4, BOLL, SATB2, SEPHS1P6, FTCDNL1, SPATS2L, KCTD18,
SGO2, AOX1, BZW1, BZW1-AS1, CLK1, NDUFB3, HYCC2, CFLAR, TMEM237, AC007279.2, FZD7, AC069148.1, BMPR2, AC064836.3, ENSG00000289490, ICA1L, CARF, WDR12, NBEAL1, ABI2, AC080075.1, RAPH1, LOC100419685, AC009498.1, PARD3B,
NRP2, NDUFS1, EEF1B2, ZDBF2, KLF7, MIR7845, METTL21A, CCNYL1, FZD5, CRYGEP, IDH1, IDH1-AS1, MAP2, UNC80, KANSL1L, AC006994.2, ACADL, ERBB4, AC093865.1, IKZF2, AC079610.1, ENSG00000289002, SPAG16, ENSG00000196096, ABCA12,
LINC02862, MREG, PECR, TMEM169, XRCC5, IGFBP2, IGFBP5, ENSG00000233143, DIRC3, MIR6809, TNS1, TNS1-AS1, ARPC2, AC021016.3, RNF25, STK36, MIR9500, LOC124906119, LINC01494, MIR375, CFAP65-AS1, CNPPD1, ENSG00000290093, RETREG2, ABCB6,
TUBA4A, TUBA4B, AC114803.1, DNPEP, DNPEP-AS1, SPEG, OBSL1, INHA, STK11IP, SLC4A3, LOC124908064, LOC105373888, ENSG00000231802, EPHA4, SGPP2, FARSB, MOGAT1, WDFY1, ENSG00000286239, MRPL44, SERPINE2, CUL3, DOCK10, COL4A3, MFF,
MFF-DT, PID1, DNER, TRIP12, FBXO36, SLC16A14, SP110, SP140L, ENSG00000289157, ITM2C, AC009407.1, MIR4777, NUCLEOLIN, PTMA, MIR1244-1, NPPC, ALPP, ENSG00000204121, AC068134.2, EFHD1, ENSG00000237126, INPP5D, ATG16L1, SCARNA5, UGT1A6,
ENSG00000178836, HJURP, MSL3P1, ENSG00000279809, TRPM8, ARL4C, SH3BP4, AGAP1, GBX2, GBX2-AS1, COPS8, COPS8-DT, RAB17, RAB17-DT, LRRFIP1, AC012076.1, RAMP1, UBE2F, SCLY, ERFE, ILKAP, PER2, ENSG00000283635, ASB1, AC016999.1,
HDAC4, HDAC4-AS1, AC093802.2, NDUFA10, COPS9, GPC1, ANKMY1, AC124862.1, GPR35, MAB21L4, SNED1, HDLBP, BOK, LOC105373974, ATG4B, DTYMK, ING5, D2HGDH, AC114730.1, GAL3ST2, NRSN2, NRSN2-AS1, SCRT2, ENSG00000270299, FAM110A,
PSMF1, AL110114.1, RAD21L1, FKBP1A, ENSG00000274322, MIR6869, PDYN-AS1, STK35, IDH3B, ENSG00000228293, PTPRA, MRPS26, UBOX5, FASTKD5, LZTS3, ENSG00000289183, DDRGK1, SLC4A11, DNAAF9, ADISSP, CDC25B, LINC01730, ENSG00000274949, MAVS, SMOX,
ADRA1D, PRNP, SLC23A2, TMEM230, PCNA, SHLD1, CHGB, TRMT6, MCM8, ENSG00000286235, AL096799.1, ENSG00000182621, PLCB4, PAK5, AL354824.1, MKKS, SLX4IP, AL050403.2, JAG1, ENSG00000230990, AL109837.2, BTBD3, SPTLC3, ISM1, TASP1,
SEL1L2, MACROD2, ENSG00000227563, KIF16B, PCSK2, AL359511.3, DSTN, BANF2, SNX5, MGME1, OVOL2, AL160411.1, AL049646.3, DZANK1, POLR3F, SMIM26, ENSG00000284776, SLC24A3, ENSG00000287430, RIN2, AL121761.1, KIZ, LOC284788, THBD, LINC01431,
GZF1, CST9, SYNDIG1, APMAP, AL035661.2, ACSS1, ENTPD6, PYGB, ABHD12, GINS1, NINL, NANP, ZNF337-AS1, AL078587.1, AL078587.2, ENSG00000282870, DUX4L37, FRG1BP, ENSG00000277112, ENSG00000290900, HM13, RNU6-384P, AL110115.2, ENSG00000289875, TPX2,
ENSG00000289492, DUSP15, XKR7, ENSG00000226239, HCK, NOL4L, COMMD7, ENSG00000285382, MAPRE1, BPIFB6, SNTA1, CBFA2T2, AL121906.2, ACTL10, NECAB3, AL121906.1, PXMP4, ZNF341, LOC124904890, RALY, RALY-AS1, DYNLRB1, MAP1LC3A, NCOA6, ENSG00000225336,
GGT7, ACSS2, MIR499A, MIR499B, PROCR, ENSG00000235214, EIF6, UQCC1, GDF5, CEP250, FER1L4, SPAG4, CPNE1, RBM12, LOC124904972, PHF20, SCAND1, AL035420.1, AL035420.3, EPB41L1, DLGAP4, TGIF2, TGIF2-RAB5IF, RAB5IF, DSN1,
MTCL2, SAMHD1, RBL1, AL136172.1, MROH8, RPN2, MANBAL, AL034422.1, SRC, TGM2, BPI, SNHG11, PPP1R16B, SACK1D, TOP1, PLCG1, PLCG1-AS1, LPIN3, CHD6, SRSF6, ENSG00000288000, IFT52, Z98752.4, TOX2, OSER1,
OSER1-DT, GDAP1L1, MIR3646, ENSG00000226243, TTPAL, SERINC3, ADA, KCNK15, AL118522.1, YWHAB, AL008725.1, PABPC1L, TOMM34, MATN4, AL021578.1, SDC4, SYS1, SYS1-DBNDD2, DBNDD2, PIGT, WFDC13, RNU6ATAC38P, DNTTIP1, WFDC3, TNNC2,
SNX21, ACOT8, ZSWIM3, ZSWIM1, CTSA, NEURL2, PLTP, ELMO2, ENSG00000215452, TP53RK, ENSG00000271784, SLC2A10, EYA2, LOC101927377, ENSG00000289329, ZMYND8, ENSG00000289848, ENSG00000289895, RPL35AP, SULF2, ENSG00000234967, AL357558.1, ENSG00000289072, AL121888.2, AL137078.1,
AL035106.1, PREX1, ARFGEF2, CSE1L, CSE1L-DT, DDX27, ENSG00000283529, ENSG00000290421, KCNB1, SLC9A8, RNF114, PEDS1-UBE2V1, PEDS1, AL161937.1, LINC01275, CEBPB, CEBPB-AS1, PELATON, LINC01270, LINC01271, PTPN1, MIR1302-5, RIPOR3, RIPOR3-AS1, BCAS4,
DPM1, MOCS3, NFATC2, ATP9A, SALL4, LINC01429, ZFP64, AL109930.1, ENSG00000259723, ZNF217, ENSG00000235415, RNU7-14P, ENSG00000287886, ENSG00000236352, BCAS1, MIR4756, CYP24A1, PFDN4, MC3R, MIMS2, AURKA, CSTF1, AL109806.2, LINC01716, TFAP2C,
LOC105372686, BMP7, LOC112268270, RAE1, CTCFL, AL035541.1, PMEPA1, NKILA, RAB22A, ENSG00000291067, STX16, STX16-NPEPL1, ENSG00000215440, GNAS, NELFCD, ENSG00000285091, PRELID3B, PHACTR3, SYCP2, ENSG00000228340, ENSG00000276627, AL365229.1, MIR3195, TAF4, LOC105372705,
LSM14B, ENSG00000289236, SS18L1, ENSG00000130703, ADRM1, AL354836.1, LAMA5-AS1, RPS21, RPS21-DT, RBBP8NL, LOC105372710, SLCO4A1, AL357033.1, SLCO4A1-AS1, NTSR1, MRGBP, COL9A3, TCFL5, DIDO1, GID8, ENSG00000272259, ENSG00000225978, HAR1B, ENSG00000274915, AL096828.2,
MIR124-3, LOC100130587, EEF1A2, PPDPF, PTK6, FNDC11, HELZ2, GMEB2, MHENCR, STMN3, SLC2A4RG, TPD52L2, ENSG00000268858, ENSG00000290226, DNAJC5, RNU1-134P, OPRL1, RGS19, LKAAEAR1, ENSG00000279579, ANKRD20A18P, RBM11, ABCC13, NRIP1, USP25,
MIR99AHG, AP001172.2, CXADR, C21orf91, NCAM2, AF241725.1, MIR155HG, MRPL39, APP, APP-DT, HEMK2, LTN1, RWDD2B, LINC00189, TIAM1, TIAM1-AS1, HUNK, ENSG00000237138, EVA1C, SYNJ1, PAXBP1-AS1, LINC01690, LINC00945, IFNAR2, IFNAR2-IL10RB,
ENSG00000223799, IL10RB, DONSON, ITSN1, CRYZL1, SLC5A3, MRPS6, ENSG00000272657, KCNE1, RCAN1, ENSG00000288711, SETD4, ENSG00000236677, ATP5MFP1, CLDN14, SIM2, HLCS, PIGP, TTC3, AP001432.1, DSCR10, LOC100288590, ENSG00000289927, ETS2, ENSG00000205622,
ENSG00000289445, GET1, B3GALT5, B3GALT5-AS1, PCP4, BACE2, MIR3197, FAM3B, ENSG00000184012, AP006748.1, ENSG00000227702, LINC00112, LINC00479, C2CD2, ZBTB21, ZNF295-AS1, UMODL1-AS1, ABCG1, TFF3, TFF1, RSPH1, RSPH1-DT, SLC37A1, PDE9A, AP001628.2,
NDUFV3, PKNOX1, MIR6070, HSF2BP, RRP1B, PDXK, AP001053.1, CSTB, RRP1, AATBC, ENSG00000289546, ENSG00000288593, TRAPPC10, PFKL, CFAP410, AP001062.2, LRRC3, LRRC3-DT, ENSG00000289857, ENSG00000182912, KRTAP12-2, TSPEAR, UBE2G2, ENSG00000236519, ITGB2,
SLX9, LINC01547, AP001505.1, ADARB1, SSR4P1, POFUT2, ENSG00000223768, ENSG00000288842, ENSG00000273796, COL18A1, MIR6815, SLC19A1, ENSG00000288885, PCBP3, AJ239328.1, LOC101928796, COL6A2, ENSG00000227438, AP001469.2, MCM3AP, YBEY, C21orf58, PCNT, LOC128092249, RPL18AP2,
S100B, PRMT2, ENSG00000289511, TMEM121B, LINC01664, ENSG00000236325, ENSG00000203416, ENSG00000232305, BCL2L13, ATP6V1E1, PEX26, AC016027.1, ENSG00000288683, TUBA8, SLC25A1, CLTCL1, ENSG00000287146, HIRA, MRPL40, TBX1, TXNRD2, COMT, MIR4761, ARVCF, TANGO2,
ZDHHC8, RTN4R, DGCR6L, AC007663.3, ZNF74, KLHL22, TMEM191A, CRKL, LINC01637, THAP7, THAP7-AS1, YDJC, SDF2L1, ENSG00000284630, YPEL1, PPM1F, ENSG00000224086, TOP3B, IGLVV-66, ENSG00000233720, ENSG00000224465, IGLV9-49, IGLV3-21, ENSG00000211682, BCR,
BCRP8, ENSG00000244723, ENSG00000291299, ZNF70, SPECC1L, ENSG00000215464, SPECC1L-ADORA2A, ADORA2A, KIAA1671, AL022323.2, KIAA1671-AS1, CRYBB2P1, HPS4, SRRD, TFIP11, TFIP11-DT, TPST2, ENSG00000226912, Z99774.1, MIATNB, ENSG00000275942, ENSG00000276991, ENSG00000230051, ENSG00000227838, XBP1,
Z93930.2, Z93930.3, ZNRF3, ZNRF3-AS1, KREMEN1, EMID1, RHBDD3, EWSR1, GAS2L1, RASL10A, AP1B1, ENSG00000290778, NIPSNAP1, ASCC2, LOC105372988, LIF, LIF-AS2, CASTOR1, ENSG00000248751, TBC1D10A, SF3A1, CCDC157, LOC107985579, SEC14L4, SEC14L6,
TCN2, SLC35E4, DUSP18, OSBP2, MORC2, TUG1, SMTN, SELENOM, PLA2G3, PIK3IP1, ENSG00000228839, DRG1, EIF4ENIF1, AL096701.4, PISD, YWHAH, YWHAH-AS1, ENSG00000230866, RFPL3, ENSG00000289873, FBXO7, ENSG00000236054, Z82173.1, LARGE1, LARGE1-AS1,
TOM1, AL008635.1, MIR3909, Z82244.1, RASD2, MB, RBFOX2, Z95114.4, MYH9, MYH9-DT, TXN2, FOXRED2, CACNG2, ENSG00000234688, CSF2RB, ENSG00000287236, TMPRSS6, ELFN2, CARD10, CDC42EP1, GGA1, PDXP-DT, PDXP, LGALS1, ENSG00000100101,
NOL12, TRIOBP, GCAT, MICALL1, ENSG00000278948, POLR2F, C22orf23, PICK1, PLA2G6, MAFF, CSNK1E, TPTEP2-CSNK1E, ENSG00000291015, KCNJ4, KDELR3, DDX17, CBY1, FAM227A, AL021707.8, SUN2, DNAL4, NPTXR, CBX6, APOBEC3H, PDGFB,
AL031590.1, LOC124905119, MIEF1, ATF4, RPS19BP1, TMA7B, SACK1F, TNRC6B, ENSG00000261202, SGSM3, MRTFA, SLC25A17, EP300, MIR1281, EP300-AS1, L3MBTL2, RANGAP1, ZC3H7B, TEF, PHF5A, PMM1, DESI1, XRCC6, SREBF2, SHISA8,
TNFRSF13C, SEPTIN3, NAGA, Z99716.2, LOC101927344, SERHL2, POLDIP3, Z93241.1, RNU12, CYB5R3, A4GALT, PACSIN2, MCAT, Z82214.1, EFCAB6, EFCAB6-DT, PARVG, ARHGAP8, PHF21B, RPS10P31, SIRAL2, ATXN10, WNT7B, LOC730668, ENSG00000182257,
ENSG00000241990, AL121672.3, ENSG00000235159, ENSG00000289044, PPARA, CDPF1, ENSG00000289858, TTC38, GTSE1, GTSE1-DT, LINC02925, GRAMD4, TBC1D22A, TRCR1, BX284656.1, BX284656.2, TAFA5, LOC124905143, Z97192.1, Z97192.3, ENSG00000236867, BX539320.1, PIM3, MIR6821, MOV10L1,
SELENOO, TUBGCP6, ENSG00000288871, MAPK12, MAPK11, DENND6B, PPP6R2, ADM2, MIOX, NCAPH2, LMF2, CIMAP1B, SYCE3, MAPK8IP2, ARSA, ENSG00000289244, CNTN4, ENSG00000288831, TRNT1, AC023483.1, LOC124906209, BHLHE40, BHLHE40-AS1, LMCD1, ENSG00000227110,
OXTR, RAD18, THUMPD3, AC026191.1, SETD5, THUMPD3-AS1, BRPF1, CAMK1, JAGN1, IL17RE, IL17RC, ENSG00000288550, PRRT3, EMC3, ENSG00000180385, ENSG00000291224, FANCD2, ENSG00000291078, IRAK2, TATDN2, ENSG00000272410, ENSG00000289763, GHRLOS, ENSG00000276678, GHRL,
SEC13, ENSG00000287964, HRH1, VGLL4, TIMP4, PPARG, TSEN2, MKRN2OS, MKRN2, AC034198.2, IQSEC1, NUP210, ENSG00000223398, HDAC11, HDAC11-AS1, VN1R20P, XPC, LSM3, RNA5SP124, SLC6A6, NR2C2, FGD5-AS1, RBSN, ENSG00000289750, EAF1,
METTL6, ANKRD28, AC090945.1, AC090946.1, DPH3, OXNAD1, PLCL2, TBC1D5, LOC105376975, SATB1, ENSG00000228956, RAB5A, EFHB, SGO1, ENSG00000231304, UBE2E2, UBE2E2-DT, UBE2E1, ENSG00000223791, THRB, ENSG00000228791, ENSG00000265028, ENSG00000272554, RARB, ENSG00000229421,
TOP2B, MIR4442, NGLY1, OXSM, NEK10, AC099535.2, TGFBR2, OSBPL10, ZNF860, LOC124900559, GPD1L, CMTM8, AC097639.1, CMTM7, CMTM6, DYNC1LI1, CNOT10, CRTAP, FBXL2, LOC124909362, RNU7-110P, CLASP2, PDCD6IP, PDCD6IP-DT, TRANK1,
MLH1, EPM2AIP1, LRRFIP2, ENSG00000290046, GOLGA4, GOLGA4-AS1, PLCD1, ACAA1, OXSR1, XYLB, ACVR2B, ACVR2B-AS1, GORASP1, TTC21A, ENSG00000284669, CSRNP1, AC092053.2, LOC105377035, SLC25A38, AC104850.2, MYRIP, ENSG00000223797, RPL14, ZNF619, ZNF620,
ZNF621, CTNNB1, ENSG00000252409, RPL36P20, ULK4, TRAK1, CCK, AC018358.1, VIPR1, SS18L2, SEC22C, ENSG00000289558, LOC124906232, GASK1A, SNRK, ANO10, ABHD5, TCAIM, AC104187.1, ZNF445, ENSG00000186448, ENSG00000233509, TMEM42, MIR564, EXOSC7,
ZDHHC3, TMEM158, LARS2, LIMD1, CXCR6, FYCO1, ENSG00000288717, CCR3, ALS2CL, SCAP, ELP6, CSPG5, DHX30, VPS26BP1, MAP4, RPL17P16, CAMP, NME6, ENSG00000289043, PLXNB1, TREX1, SLC26A6, CELSR3, ENSG00000228350, IP6K2,
PRKAR2A, PRKAR2A-AS1, SLC25A20, ENSG00000285416, NDUFAF3, DALRD3, MIR425, MIR191, LAMB2, CCDC71, KLHDC8B, C3orf62, AMT, DAG1, BSN, BSN-DT, APEH, RNF123, MST1, AMIGO3, GMPPB, INKA1, TRAIP, CAMKV, SLC38A3,
GNAI2, LINC03143, SEMA3B, HYAL3, NAA80, HYAL1, RASSF1, RASSF1-AS1, CACNA2D2, CISH, MAPKAPK3, DOCK3, MIR4787, MANF, ENSG00000288988, RBM15B, TEX264, LOC124906237, GRM2, ENSG00000280422, PCBP4, ALAS1, TLR9, GLYCTK, ENSG00000242797,
SEMA3G, NISCH, NT5DC2, GLT8D1, SPCS1, PRKCD, TKT, CACNA1D, CHDH, IL17RB, ACTR8, SELENOK, ENSG00000289063, AC115282.2, WNT5A, WNT5A-AS1, AC121764.1, ERC2, TASOR, SPATA12, IL17RD, APPL1, HESX1, ENSG00000174840, AC092418.2,
FLNB, ABHD6, RPP14, HTD2, PDHB, CFAP20DC, ENSG00000243295, PTPRG, CEP15, PTPRG-AS1, CADPS, THOC7, ATXN7, SCAANT1, PSMD6, LOC124906380, ENSG00000239926, PRICKLE2-AS3, PRICKLE2, PRICKLE2-DT, ADAMTS9-AS2, ADAMTS9, MAGI1-IT1, ENSG00000203647, MAGI1,
SLC25A26, SUCLG2, SUCLG2-DT, EOGT, ENSG00000244513, FRMD4B, SAMMSON, FOXP1, EIF4E3, LINC00870, ENSG00000163602, LOC124909396, GXYLT2, PPP4R2, ROBO1, GBE1, CADM2, VGLL3, CHMP2B, HTR1F, LOC105377198, EPHA3, PROS1, ARL13B, NSUN3,
DHFR2, RBBP4P2, ENSG00000242911, RPS18P6, EPHA6, LOC124909397, RIOX2, AC026100.1, CPOX, ST3GAL6, ENSG00000239445, DCBLD2, AC091212.1, ENSG00000184220, FILIP1L, NIT2, TMEM45A, TFG, SENP7, TRMT10C, PCNP, ENSG00000241754, ALCAM, CBLB, ENSG00000288848,
LINC01990, CD47, CIP2A, DZIP3, NECTIN3, ENSG00000242242, PHLDB2, ABHD10, C3orf52, CCDC80, ENSG00000242770, BOC, SPICE1, ENSG00000285943, SIDT1, USF3, NAA50, ATP6V1A, AC108693.2, GRAMD1C, ZDHHC23, AC128687.2, AC093010.2, AC026341.1, LINC03051,
IGSF11, B4GALT4, ARHGAP31, TMEM39A, COX17, GSK3B, GSK3B-DT, GPR156, LRRC58, BTNL12P, FSTL1, GOLGB1, ENSG00000288868, EAF2, IQCB1, CSTA, MIX23, PARP9, DTX3L, PARP14, SLC49A4, HSPBAP1, SEMA5B, PDIA5, SEC22A,
ADCY5, MYLK, CCDC14, KALRN, ITGB5, RNA5SP137, MIR5092, SLC12A8, OSBPL11, ALG1L1P, SLC41A3, SLC41A3-AS1, LOC105374088, KLF15, ZXDC, CHST13, NUP210P1, ENSG00000289641, ENSG00000290035, ENSG00000288769, MCM2, PODXL2, ENSG00000285600, MGLL, RUVBL1,
RNU6-823P, EEFSEC, GATA2, ENSG00000244300, RPN1, AC112484.3, ENSG00000290242, ACAD9, ACAD9-DT, CFAP92, RAB43, ISY1, ISY1-RAB43, ENSG00000288996, COPG1, HMCES, AC137695.3, ENSG00000206417, MARK2P19, EFCAB12, MBD4, IFT122, H1-8, PIK3R4, ATP2C1,
NUDT16, NUDT16-DT, MRPL3, LOC105374114, ACP3, UBA5, ACAD11, NPHP3, NPHP3-AS1, NPHP3-ACAD11, BFSP2-AS1, CDV3, TOPBP1, ENSG00000291042, RNA5SP140, RAB6B, SLCO2A1, RYK, AC010207.1, ENSG00000214289, AMOTL2, ANAPC13, KY, PPP2R3A, MSL2,
PCCB, STAG1, STAG1-DT, DZIP1L, ARMC8, NME9, MRAS, ESYT3, PRR23A, COPB2, COPB2-DT, RBP1, NMNAT3, CLSTN2, SPSB4, PXYLP1, ENSG00000288585, RASA2, LRRC78P, RNF7, ENSG00000285558, ATP1B3, TFDP2, XRN1, ATR,
PLS1, TRPC1, AC072028.1, PCOLCE2, AC018450.2, DIPK2A, PLSCR4, ENSG00000240804, AGTR1, ENSG00000240216, WWTR1, WWTR1-AS1, COMMD2, RNF13, PFN2, LINC01998, ENSG00000244541, ENSG00000289524, ERICH6, ERICH6-AS1, LOC101928105, P2RY1, RAP2B, AC117394.2, ENSG00000289885,
GPR149, MISO1, SLC33A1, ENSG00000284952, LOC105374174, SSR3, TIPARP, LINC00886, ENSG00000240875, LEKR1, LINC00881, ENSG00000289409, CCNL1, AC092944.1, PTX3, VEPH1, SLC66A1LP, SHOX2, RSRC1, MLF1, MLF1-DT, GFM1, ENSG00000243675, MFSD1, AC080013.5,
IQCJ-SCHIP1, TRIM59, TRIM59-IFT80, PPM1L, ENSG00000260572, B3GALNT1, NMD3, SPTSSB, ZBBX, GOLIM4, AC069243.1, ENSG00000206120, MECOM, GPR160, PHC3, SKIL, EIF5A2, AC061708.1, TNIK, ENSG00000279673, PLD1, FNDC3B, NCEH1, AC108667.2, ECT2,
TBL1XR1, PIK3CA, PIK3CA-DT, ACTL6A, USP13, TTC14, TTC14-DT, DNAJC19, SOX2-OT, AC125613.1, SOX2, ENSG00000289435, LINC01206, DCUN1D1, MCCC1, LAMP3, B3GNT5, MAP6D1, ABCC5-AS1, ABCC5, EIF2B5, ENSG00000272721, DVL3, VWA5B2, ALG3,
EEF1AKMT4, EEF1AKMT4-ECE2, CAMK2N2, CLCN2, POLR2H, THPO, CHRD, ENSG00000289500, MAGEF1, LOC107986163, MAP3K13, TMEM41A, TMEM41A-DT, SENP2, IGF2BP2, ETV5, ENSG00000197099, ENSG00000226652, GPS2P2, EIF4A2, AC112907.3, SNORD2, MCF2L2P1, ENSG00000289971, ST6GAL1,
RPL39L, SST, BCL6-AS1, ENSG00000290021, BCL6, ENSG00000289331, LPP, LPP-AS2, FLJ42393, TPRG1, ENSG00000234076, P3H2, P3H2-AS1, CLDN1, IL1RAP, GMNC, FGF12, FGF12-AS2, MB21D2, ATP13A4, LINC02026, LINC02028, LOC102724877, AC080129.1, ENSG00000232874,
HES1, ENSG00000289385, ENSG00000225742, AC117469.1, ENSG00000214145, LRRC15, ATP13A3, ENSG00000233058, ENSG00000231770, TMEM44, ENSG00000229334, AC046143.2, LSG1, FAM43A, AC106706.1, XXYLT1, LOC124909475, ENSG00000229325, PPP1R2, AC069213.1, APOD, TNK2, ENSG00000289747, SDHAP1, RNU7-18P,
LINC00885, ENSG00000289219, UBXN7, AC092933.2, PIGX, CEP19, SENP5, ENSG00000289446, PIGZ, MELTF-AS1, DLG1, DLG1-AS1, SDHAP4, RUBCN, FYTTD1, LRCH3, ENSG00000251535, ZNF141, AC079140.6, ENSG00000248564, ZNF721, ABCA11P, PCGF3-AS1, CPLX1, AC139887.5,
DGKQ, SLC26A1, FGFRL1, ENSG00000273179, CTBP1, CTBP1-DT, UVSSA, FAM53A, NSD2, SCARNA22, MIR943, NELFA, NICOL1, POLN, HAUS3, ENSG00000290263, ZFYVE28, CFAP99, RNF4, SH3BP2, ADD1, ENSG00000249673, RGS12, DOK7, ADRA2C,
MSX1, STK32B, LINC01587, WFS1, ENSG00000286176, MAN2B2, MRFAP1L2, LINC02482, LINC02481, ENSG00000279859, MRFAP1L1, BLOC1S4, ENSG00000287331, TADA2B, CFAP184, SORCS2, AFAP1-AS1, AFAP1, SH3TC1, ACOX3, TRMT44, GPR78, FAM86MP, AC105916.1, SLC2A9-AS1,
WDR1, RNA5SP155, ENSG00000289865, HS3ST1, ENSG00000287778, RAB28, NKX3-2, BOD1L1, MIR5091, ENSG00000250634, CPEB2, CPEB2-DT, CC2D2A, ZBED11, ENSG00000288606, TAPT1, TAPT1-AS1, ZEB2P1, QDPR, LAP3, MED28, MED28-DT, FAM184B, ENSG00000286046, ENSG00000248238,
ENSG00000248515, SLIT2, PACRGL, ADGRA3, PI4K2B, SEPSECS, ENSG00000281501, ZCCHC4, ANAPC4, SEL1L3, SMIM20, RBPJ, ENSG00000288940, LOC101928622, ARAP2, ARAP2-AS1, PGCKA1, RELL1, TBC1D1, KLF3, ENSG00000231160, RNA5SP158, FAM114A1, MIR574, KLHL5,
WDR19, ENSG00000249207, LIAS, RPL9, SMIM14, SMIM14-DT, PDS5A, N4BP2, ENSG00000205794, APBB2, LIMCH1, ENSG00000249216, SLC30A9, ATP8A1, ENSG00000260519, GUF1, COMMD8, LOC107986277, NIPAL1, CNGA1, SLAIN2, FRYL, OCIAD1, OCIAD2, DCUN1D4,
SGCB, SPATA18, USP46, USP46-DT, SNORA26, DANCR, LOC107986281, MIR4449, RASL11B, SCFD2, LNX1, LNX1-AS2, KIT, KDR, SRD5A3, ENSG00000288695, CLOCK, CEP135, CRACD, AASDH, ENSG00000269921, SPMAP2L, REST, AC069307.1, NOA1,
IGFBP7, IGFBP7-AS1, AC111197.1, CENPC, UTP3, RUFY3, AC009570.1, GRSF1, MOB1B, MOB1B-AS1, ADAMTS3, COX18, CXCL3, AREG, RCHY1, THAP6, CDKL2, G3BP2, SDAD1, NUP54, ENSG00000286074, SCARB2, FAM47E, STBD1, ENSG00000289515,
AC034139.1, CCDC158, SHROOM3, SOWAHB, SEPTIN11, ENSG00000289586, CCNI, ENSG00000289496, CCNG2, CNOT6L, ENSG00000289379, FRAS1, ANXA3, BMP2K, BMP2K-DT, PAQR3, ENSG00000249307, LINC00989, RASGEF1B, HNRNPD, ENSG00000272677, HNRNPDL, TMEM150C, SCD5, THAP9,
THAP9-AS1, PLAC8, LOC391674, AC114781.2, COQ2, HPSE, ENSG00000274154, HELQ, MRPS18C, ABRAXAS1, GPAT3, CDS1, WDFY3, WDFY3-AS2, ARHGAP24, MAPK10, PTPN13, C4orf36, AFF1, ENSG00000284968, PKD2, AC131944.1, ENSG00000289034, RNU6-818P, RNU6-1298P,
PPM1K, PPM1K-DT, HERC6, PYURF, PIGY, PIGY-DT, HERC3, NAP1L5, FAM13A, SNCA, SNCA-AS1, CCSER1, GRID2, PDLIM5, BMPR1B, UNC5C, ENSG00000271474, ENSG00000250655, STPG2, RAP1GDS1, ENSG00000214559, ENSG00000289532, METAP1, MTTP, TRMT10A,
LAMTOR3, H2AZ1, ENSG00000245322, DDIT4L, DDIT4L-AS1, PPP3CA, PPP3CA-DT, SLC39A8, NFKB1, AF213884.3, RPL21P49, MANBA, UBE2D3, ENSG00000246560, SLC9B2, CENPE, AC004053.1, PPA2, GSTCD, INTS12, NPNT, TBCK, AIMP1, PAPSS1, SGMS2,
CYP2U1, CYP2U1-AS1, HADH, LEF1, LEF1-AS1, OSTC, ETNPPL, COL25A1, COL25A1-DT, SEC24B, SEC24B-AS1, MCUB, CASP6, PLA2G12A, ENSG00000288913, ELOVL6, PITX2, TUBB8P3, NEUROG2, NEUROG2-AS1, CAMK2D, UGT8, RN7SL808P, AC106892.1, NDST3,
SEC24D, SYNPO2, USP53, ENSG00000178636, ARLN, GTF2IP12, ENSG00000291203, PDE5A, PRDM5, EXOSC9, BBS7, BBS7-DT, TRPC3, TRPC3-AS1, BLTP1, BBS12, ENSG00000224786, AFG2A, NUDT6, SPRY1, ANKRD50, FAT4, H3P15, INTU, HSPA4L,
LARP1B, PGRMC2, AC078850.2, JADE1, SCLT1, C4orf33, ENSG00000248958, SLC7A11, ELF2, ENSG00000288785, RAB33B, RAB33B-AS1, ENSG00000145391, AC112236.2, ELMOD2, RNY1P14, TBC1D9, ENSG00000273472, RNF150, IL15, INPP4B, USP38, USP38-DT, SMARCA5, ENSG00000245112,
GUSBP5, OTUD4, SMAD1, LSM6, SLC10A7, ENSG00000288998, TTC29, NR3C2, AC108168.1, LRBA, RPS3A, PRSS48, SH3D19, FHIP1A, FHIP1A-DT, FHDC1, ENSG00000287642, AC093599.1, ENSG00000288637, TMEM131L, TLR2P1, TLR2, LRAT, MAP9, GUCY1A1,
GUCY1B1, PDGFC, ENSG00000250622, GASK1B-AS1, TMEM144, RAPGEF2, NAF1, NPY1R, FAM218A, TMEM192, KLHL2, MSMO1, CPE, PHB1P14, DDX60, DDX60L, PALLD, SH3RF1, CLCN3, HPF1, ENSG00000289508, ENSG00000198948, GALNTL6, FBXO8, CEP44,
GLRA3, WDR17, SPATA4, VEGFC, NEIL3, AGA, AGA-DT, DCTD, CDKN2AIP, ING2, ING2-DT, TRAPPC11, RWDD4, STOX2, AC074194.1, AC099343.2, CASP3, PRIMPOL, CENPU, SLC25A4, FAM149A, RNU6-1055P, F11-AS1, MTNR1A, ENSG00000272297,
ENSG00000248925, PDCD6, PDCD6-AHRR, AHRR, EXOC3, ENSG00000221990, TPPP, ENSG00000289088, ZDHHC11B, LOC124906471, ZDHHC11, BRD9, TRIP13, SLC6A19, LPCAT1, ENSG00000271119, ENSG00000291055, ENSG00000288549, IRX4, ENSG00000249116, IRX2, ENSG00000289075, ENSG00000250921, AC106799.1, AC010634.1,
ICE1, ICE1-DT, AC010266.1, MED10, ENSG00000287031, NSUN2, SRD5A1, TENT4A, LINC02236, MTRR, FASTKD3, LINC02226, MIR4458HG, AC091965.1, ENSG00000279075, ENSG00000279698, ROPN1L, ENSG00000250600, ANKRD33B, ENSG00000250106, ENSG00000251548, CTNND2, TRIO, MIR4637, ANKH,
ENSG00000272057, FBXL7, MARCHF11, RETREG1, MYO10, BASP1, BASP1-AS1, AC026785.3, LINC02217, H3P20, ENSG00000248693, PRDM9, AC106821.2, C5orf22, DROSHA, PDZD2, ENSG00000249774, GOLPH3, ENSG00000272086, SUB1, NPR3, TARS1, ENSG00000249572, ENSG00000250914, AMACR,
ENSG00000289791, TTC23L, TTC23L-AS1, RAD1, BRIX1, PRLR, SPEF2, RNU7-130P, NADK2, CPLANE1, CPLANE1-AS1, EGFLAM, LIFR, LIFR-AS1, OSMR, ENSG00000249740, PTGER4, ENSG00000289540, PRKAA1, ENSG00000288911, RPL37, PLCXD3, TCP1P2, FBXO4, GHR,
SELENOP, AC008875.1, ENSG00000177738, ENSG00000251131, ANXA2R, ANXA2R-AS1, ZBTB35, NIM1K, TUBAP14, TMEM267, AC114956.3, C5orf34, AC114956.1, PAIP1, NNT, ENSG00000248092, MRPS30, MRPS30-DT, PARP8, ENSG00000289056, AC008808.1, LINC02106, AC022433.1, LINC02118, PELO,
ITGA1, PELO-AS1, ITGA2, ITGA2-AS1, MOCS2, MOCS2-DT, FST, ASS1P9, ARL15, ENSG00000288957, ESM1, GZMA, CDC20B, CCNO, CCNO-DT, PLPP1, IL6ST, IL6ST-DT, MAP3K1, MIER3, ENSG00000289152, PLK2, RAB3C, PDE4D, PART1
